Organism: Homo sapiens
Source: Gene Ontology annotations
Aspect: biological process
Evidence codes: IMP mutant phenotype

Genes annotated directly (1):
- DICER1 (dicer 1, ribonuclease III): involved in, IMP PMID:17452327

GO term: global gene silencing by mRNA cleavage
A posttranscriptional gene silencing pathway that involves the cleavage of mRNAs in a non-gene-specific manner.
Identifier: GO:0098795
Parent terms: is a post-transcriptional gene silencing
